Organism: Homo sapiens
Source: Enrichr library Orphanet Augmented 2021
Set type: genes associated with a disease
Resource: http://www.orphadata.org/

Genes (106):
- ADCY6 (adenylate cyclase 6)
- AGRN (agrin)
- AMOTL2 (angiomotin like 2)
- ANTXR1 (ANTXR cell adhesion molecule 1)
- ARHGAP39 (Rho GTPase activating protein 39)
- ARHGEF17 (Rho guanine nucleotide exchange factor 17)
- B4GALT2 (beta-1,4-galactosyltransferase 2)
- BCAR1 (BCAR1 scaffold protein, Cas family member)
- CAP2 (cyclase associated actin cytoskeleton regulatory protein 2)
- CASKIN2 (CASK interacting protein 2)
- CCN1 (cellular communication network factor 1)
- CCND1 (cyclin D1)
- CD276 (CD276 molecule)
- CDR2L (cerebellar degeneration related protein 2 like)
- CEP170B (centrosomal protein 170B)
- CHST3 (carbohydrate sulfotransferase 3)
- CLDN12 (claudin 12)
- CNOT12 (CCR4-NOT transcription complex subunit 12)
- COL4A2 (collagen type IV alpha 2 chain)
- CTNNA1 (catenin alpha 1)
- CTNNB1 (catenin beta 1)
- CTNND1 (catenin delta 1)
- DAB2IP (DAB2 interacting protein)
- DAG1 (dystroglycan 1)
- DDAH1 (dimethylarginine dimethylaminohydrolase 1)
- DLG5 (discs large MAGUK scaffold protein 5)
- DOCK1 (dedicator of cytokinesis 1)
- EGFR (epidermal growth factor receptor)
- ENAH (ENAH actin regulator)
- EPB41L1 (erythrocyte membrane protein band 4.1 like 1)
- EPHA2 (EPH receptor A2)
- ERRFI1 (ERBB receptor feedback inhibitor 1)
- FAT1 (FAT atypical cadherin 1)
- FERMT2 (FERM domain containing kindlin 2)
- FJX1 (four-jointed box kinase 1)
- FKBP10 (FKBP prolyl isomerase 10)
- FKBP9 (FKBP prolyl isomerase 9)
- FZD4 (frizzled class receptor 4)
- FZD7 (frizzled class receptor 7)
- GNA11 (G protein subunit alpha 11)
- GNG12 (G protein subunit gamma 12)
- GPC1 (glypican 1)
- HDLBP (high density lipoprotein binding protein)
- HSPG2 (heparan sulfate proteoglycan 2)
- KCTD3 (potassium channel tetramerization domain containing 3)
- KIRREL1 (kirre like nephrin family adhesion molecule 1)
- KITLG (KIT ligand)
- LAMA5 (laminin subunit alpha 5)
- LAMB1 (laminin subunit beta 1)
- LAMB2 (laminin subunit beta 2)
- LAMC1 (laminin subunit gamma 1)
- LGR4 (leucine rich repeat containing G protein-coupled receptor 4)
- LRIG3 (leucine rich repeats and immunoglobulin like domains 3)
- LRP5 (LDL receptor related protein 5)
- LRP6 (LDL receptor related protein 6)
- MAGI1 (membrane associated guanylate kinase, WW and PDZ domain containing 1)
- MID1 (midline 1)
- MMP15 (matrix metallopeptidase 15)
- MYO1B (myosin IB)
- NCKAP1 (NCK associated protein 1)
- NDP (norrin cystine knot growth factor NDP)
- NES (nestin)
- NR2F2 (nuclear receptor subfamily 2 group F member 2)
- NR2F6 (nuclear receptor subfamily 2 group F member 6)
- OBSL1 (obscurin like cytoskeletal adaptor 1)
- PACSIN3 (protein kinase C and casein kinase substrate in neurons 3)
- PARVA (parvin alpha)
- PCGF2 (polycomb group ring finger 2)
- PLS3 (plastin 3)
- PLXNB1 (plexin B1)
- PPIC (peptidylprolyl isomerase C)
- PTGFRN (prostaglandin F2 receptor inhibitor)
- PTPN21 (protein tyrosine phosphatase non-receptor type 21)
- PTPRF (protein tyrosine phosphatase receptor type F)
- PTPRU (protein tyrosine phosphatase receptor type U)
- RAI14 (retinoic acid induced 14)
- RBFOX2 (RNA binding fox-1 homolog 2)
- RHBDF1 (rhomboid 5 homolog 1)
- RND3 (Rho family GTPase 3)
- RTKN (rhotekin)
- S100A16 (S100 calcium binding protein A16)
- SCARA3 (scavenger receptor class A member 3)
- SEMA3F (semaphorin 3F)
- SERPINH1 (serpin family H member 1)
- SH3BP4 (SH3 domain binding protein 4)
- SH3D19 (SH3 domain containing 19)
- SH3PXD2B (SH3 and PX domains 2B)
- SHB (SH2 domain containing adaptor protein B)
- SIX5 (SIX homeobox 5)
- SNX7 (sorting nexin 7)
- SPRY4 (sprouty RTK signaling antagonist 4)
- SYDE1 (synapse defective Rho GTPase activating protein 1)
- TANC1 (tetratricopeptide repeat, ankyrin repeat and coiled-coil containing 1)
- TBC1D16 (TBC1 domain family member 16)
- TEAD1 (TEA domain transcription factor 1)
- TEAD2 (TEA domain transcription factor 2)
- TEAD3 (TEA domain transcription factor 3)
- TEAD4 (TEA domain transcription factor 4)
- TJP1 (tight junction protein 1)
- TMEM54 (transmembrane protein 54)
- TSPAN12 (tetraspanin 12)
- TTC23 (tetratricopeptide repeat domain 23)
- UNC13B (unc-13 homolog B)
- VWA1 (von Willebrand factor A domain containing 1)
- YAP1 (Yes1 associated transcriptional regulator)
- ZNF408 (zinc finger protein 408)

Gene list: Familial exudative vitreoretinopathy ORPHA:891
